alkylated DNA binding
Aspergillus nidulans FGSC A4, Gene Ontology annotations

Binding to an alkylated residue in DNA.

Identifier: GO:0032131
Parent terms: is a damaged DNA binding
Aspect: molecular function
Evidence codes: IBA biological aspect of ancestor

Genes annotated directly (1):
- alkA (DNA-3-methyladenine glycosylase II): enables, IBA
